GO term: pericardium morphogenesis
Species: Gallus gallus
Database: Gene Ontology annotations
Description: The process in which the anatomical structure of the pericardium is generated and organized.
Identifier: GO:0003344
Parent terms: is a morphogenesis of an epithelial sheet; is a embryonic morphogenesis; part of pericardium development
Child terms with annotated genes: proepicardium cell migration involved in pericardium morphogenesis (1)
Aspect: biological process
Evidence codes: IEA electronic annotation

Genes annotated directly: involved in, IEA (5):
BMP5, BMP7, DLL4, NOTCH1, TBX20

Further genes annotated to more specific terms (1):
FLRT3
